Organism: Drosophila melanogaster
Source: Gene Ontology annotations
Aspect: biological process
Evidence codes: IDA direct assay; IEA electronic annotation; IGI genetic interaction; IMP mutant phenotype

Genes annotated directly (7):
- Cat (Catalase): involved in, IMP PMID:24656823
- p38a (p38a MAP kinase): involved in, IGI with p38b PMID:24656823; IEA
- p38b (p38b MAP kinase): involved in, IGI with p38a PMID:24656823; IEA
- Sod2 (Superoxide dismutase 2 (Mn)): involved in, IMP PMID:24656823
- upd1 (unpaired 1): involved in, IDA PMID:21262354
- upd2 (unpaired 2): involved in, IDA PMID:21262354
- upd3 (unpaired 3): involved in, IDA PMID:21262354

GO term: paracrine signaling
The transfer of information from one cell to another, where the signal travels from the signal-producing cell to the receiving cell by passive diffusion or bulk flow in intercellular fluid. The signaling cell and the receiving cell are usually in the vicinity of each other.
Identifier: GO:0038001
Synonyms: paracrine signalling
Parent terms: is a cell-cell signaling
